Organism: Homo sapiens
Source: Enrichr library PFOCR Pathways 2023
Set type: genes read from a pathway figure of a published paper
Resource: https://pfocr.wikipathways.org/

Genes (26):
- MTOR (mechanistic target of rapamycin kinase)
- TSC1 (TSC complex subunit 1)
- INS (insulin)
- PTEN (phosphatase and tensin homolog)
- IGF1 (insulin like growth factor 1)
- INSR (insulin receptor)
- DEPTOR (DEP domain containing MTOR interacting protein)
- INS2
- TSC2 (TSC complex subunit 2)
- IRS2 (insulin receptor substrate 2)
- SHE (Src homology 2 domain containing E)
- IGF1R (insulin like growth factor 1 receptor)
- MAP2K1 (mitogen-activated protein kinase kinase 1)
- IGF2R (insulin like growth factor 2 receptor)
- IGF2 (insulin like growth factor 2)
- FOXO1 (forkhead box O1)
- IRS1 (insulin receptor substrate 1)
- MAPK1 (mitogen-activated protein kinase 1)
- RHEB (Ras homolog, mTORC1 binding)
- PDK1 (pyruvate dehydrogenase kinase 1)
- RICTOR (RPTOR independent companion of MTOR complex 2)
- BCL2 (BCL2 apoptosis regulator)
- GRB2 (growth factor receptor bound protein 2)
- MLST8 (MTOR associated protein MLST8)
- BAD (BCL2 associated agonist of cell death)
- MDM2 (MDM2 proto-oncogene)

Set: PMC7985092 F1
Study: PMC7985092
